Organism: Xenopus tropicalis
Source: Gene Ontology annotations
Aspect: biological process
Further genes annotated only to more specific terms: 491
Evidence codes: IEA electronic annotation

Genes annotated directly (1):
- mettl16 (methyltransferase 16, RNA N6-adenosine): acts upstream of or within, IEA

GO term: positive regulation of RNA metabolic process
Any process that activates or increases the frequency, rate or extent of the chemical reactions and pathways involving RNA.
Identifier: GO:0051254
Synonyms: positive regulation of RNA metabolism; up regulation of RNA metabolic process; up-regulation of RNA metabolic process; upregulation of RNA metabolic process
Parent terms: is a positive regulation of macromolecule metabolic process; is a regulation of RNA metabolic process
Regulates: positively regulates RNA metabolic process
Child terms with annotated genes: RNA destabilization (42); positive regulation of RNA biosynthetic process (443); positive regulation of mRNA metabolic process (48); positive regulation of rRNA processing (1); positive regulation of miRNA metabolic process (2)
